GDP-galactose:glucose-1-phosphate guanylyltransferase activity
Arabidopsis thaliana, Gene Ontology annotations

Catalysis of the reaction: GDP-beta-L-galactose + alpha-D-glucose 1-phosphate = beta-L-galactose-1-phosphate + GDP-alpha-D-glucose.

Identifier: GO:0010472
Synonyms: GDP-L-galactose:glucose-1-phosphate guanylyltransferase activity
Parent terms: is a guanylyltransferase activity
Aspect: molecular function
Evidence codes: IDA direct assay

Genes annotated directly (1):
- VTC2 (GDP-L-galactose phosphorylase 1): enables, IDA PMID:17485667
